# gga-miR-19b-3p

Organism: Gallus gallus
Source: miRDB v6.0
Method: targets predicted by MirTarget, scored from 50 to 100; a score above 80 is most likely real

Predicted targets, score 80 to 90 (252):
ERRFI1, DENND10, PLXNA1, STAM, ZNF367, ANKIB1, GCC2, MTF1, MAP2K3, LSM12, PRR16, TLN2, CEP55, IL1RAP, GRAMD1B, MLK4, KIAA2013, ZNF516, SAPCD2, TMCC3, GSKIP, PTPN3, TLL1, RAF1, AGO1,
SLC35D1, STOX2, RNF11, SLC7A7, PHF12, ATP12A, PDIK1L, ARFGEF1, MIOS, ABCB9, MYCN, UBE2D2, GPR12, DDHD2, HIP1, MEF2A, CNNM2, TUSC1, CBP3B4A, CREBRF, TPPP, NR3C2, L3MBTL3, FHL2, PITPNM2,
MXD4, PKN3, ITGB5, C16orf52, PRKACB, FZD6, ADNP, EPC2, CLCN6, SLC25A24, PLEKHJ1, LIPA, DIP2A, C2CD5, KLHL20, SLC35G1, ENTPD2L, RHBDL1, LOC772096, CCDC9B, AGTR1, KCNH6, SCLT1, DESI2, RAP1A,
MED26, NEK7, RTN1, ABR, PREX2, PPP2R5E, HPRT1, PCDH10, BTG2, KAZN, CRB1, CCDC6, FOXRED2, AGTPBP1, RXFP1, PITPNC1, PEX5L, EPS15, USP12, ARRDC3, DTNA, OTUD1, WASF3L, ARHGEF5, LRRC8D,
SYNJ2BP, NPTN, FAM102A, SOX5, PKNOX1, KIAA1328, PCYT1B, LOC428824, MED13, PPARA, RNF145, NSF, SETD6, KLF7, JAZF1, CELF1, ANXA7, MFAP3L, RAB1B, RBM20, KRAS, TXNRD1, RELCH, KATNBL1, ULK2,
PAPD4, ARHGAP11B, SYBU, ST18, MTCH1, FAM117B, FRS2, TMEM154, UBR2, TESK2, BEND4, PRKAR2A, FOXF2, ACER2, LOC427973, APLF, MTMR10, EGLN3, MAP3K9, PGM2L1, MPZL1, TFEC, CCM2, EAF2, RSPH10B,
DMTF1, NOS2, HTR4, USP6, HOMER2, TMEM106B, MKRN4P, NFRKB, PRKCZ, VAMP1, NFATC1, PDCD6, RASGEF1C, PHF14, KBTBD8, IFFO2, ATP2C1, ST3GAL5, PUM2, YPEL5, GLCCI1, SPDL1, ACAA1, ACOT9, AUH,
STRN, FOXP1, GRM3, PPIF, BTG1, WNT7A, MAT2B, ELL2, LIN9, MSI2, KCNT1, SLMAP, PRKX, FUT9, BET1L, KCNH5, DOCK10, GAREM1, DENND4C, MAMDC2, LYPD1, RBMS3, KCNB2, WDFY3, BCL7A,
SPSB1, TMEM125, CPEB3, RFX4, CDS1, LONRF3, TAB3, RACGAP1, RBSN, CHST1, IL15, WFIKKN2, FOXP2, NSFL1C, FHIP2A, MYCL, HS3ST4, STRN3, NAALADL2, MAP4K3, NT5DC3, CXCL12, FAM180A, SNAP47, COBLL1,
SPATA22, SULF2, SPATA2, STK26, LPO, PDC, LOC426615, FAM107A, PLXNA4, SLF2, KIF13B, SAMD4A, GTF2H1, B3GALT6, ABHD17C, CDC42BPA, NOL4, RBM25, NANP, ELK3, BICDL1, COL9A3, RUNX3, OXSR1, HNRNPLL,
TBX22, SFMBT1

Predicted targets, score 90 to 100 (248):
PDXDC1, WDR44, GAS7, SLC24A3, PRICKLE2, DENND6A, RORA, IKZF5, AKAP1, ATXN1, ANO1, RAP1B, STK17B, ADGRL2, BICD1, KIF3A, RAB33B, SHCBP1, RBMS1, SLC37A1, PDZD2, FBXO28, MAGI2, EDNRB, ROR1,
XK, SOCS3, SCYL2, FBXO32, SATB1, GULP1, GALNT12, ARHGAP12, PNRC1, MEMO1, MICAL2, ZFYVE9, KLF13, CCSER1, BMT2, DLG5, CCNL1, ADAM22, ATP10A, CSMD1, ZNF521, TNFAIP3, FXR1, E2F8, LONRF1,
ENC1, DNAL1, JAKMIP2, TC2N, PTPRG, LGALSL, FGF6, TFCP2L1, NRBP1, GNA12, ID2, ARMC8, MAPK4, SLC29A3, SH3GLB2, ZBTB18, ZNHIT6, G3BP2, SOCS1, LOC101747587, ZFP91, ADIPOR2, C1GALT1C1, UBL3, CNTFR,
SMARCA2, MSRB3, C9orf72, PSAP, SKIDA1, LRIG1, ACP2, GPCPD1, C3orf70, KCNS2, VPS37B, SBF2, INO80, PIK3CB, NAPB, MORF4L1, DHRS13, SCN4B, RAD23B, NPAS2, ATG16L2, ZMYND11, SLC9A6, BTF3L4, TAOK1,
BRWD3, HHIP, RAB18, QKI, RAPGEF2, THBS1, WDR20, REST, BARD1, KCNA4, IFNAR1, SLC25A29, PPTC7, CNKSR2, CAST, HOMER1, SLC35F1, SMURF2, RASSF2, FAM76B, EPHB2, MFSD6, SLC25A6, SGK1, GRB10,
KPNA6, PI15, TENM1, BMPR1A, IFNKL1, ATXN7L1, USP33, SEC61A2, UBE2R2L, LBR, GABRA1, RNF111, DNAJA2, NBEAL1, GRTP1, SDC1, TAF4, EPN2, GTF2A1, TMEM65, GPR137C, ZNF827, SLC9A2, SMURF1, CNOT6,
SUZ12, RIN2, RAB8B, UBXN2A, PIGG, BCAT1, GPR6, MCF2, CBLB, TNRC6C, LRIG3, SH3D19, CHIC1, ALPK2, ABHD4, WNT16, CEP350, ARRDC4, STX11, KIAA1549L, FBXO8, BTBD6, KLF10, TGIF1, PDCD1LG2,
ZC3H12B, MFSD4A, CBS, DGKQ, CNOT4, DNAAF9, NF1, SEPTIN7, NKAIN3, ASXL2, HIPK3, XKR6, CTHRC1, MBNL3, BMP3, TBC1D8, EPHX3, LRCH2, CACUL1, VPS39, DDX3X, LRP2, CLOCK, EXOC6B, LOC769510,
RHOB, PIK3R3, SH3KBP1, WWP1, TMCO3, HCFC2, SIN3B, WDR62, HBP1, ARFIP1, RABGAP1, CNOT6L, ELOVL5, CEP120, SOCS5, PHTF2, SLC6A11, MKL2, KBTBD3, MECOM, FAM69A, KLHL11, GAB3, GSC, CBX7,
CETN2, RGL1, MAML1, KNG1, FBXO48, CADNL, GRIN2A, NPAS3, SMARCD2, RBBP8, TSHZ3, CACNA1C, MBNL2, PRC1, PPP1R12A, AFTPH, LNPEP, SYT1, BMPR2, WDR45B, TBCEL, SLC26A5, CAB39

Transcript models since retired from RefSeq, score 80 or more (365):
XM_015290941, XM_015275744, XM_015288813, XM_015296167, XM_416699, XM_015295220, XM_015286046, XM_004937167, XM_015278254, XM_015274401, XM_015283399, XM_015291334, XM_015285328, XM_015276113, XM_015280450, XM_015286042, XM_015296177, NM_001012585, XM_015296171, XM_015276328, XM_015280196, XM_015274425, XM_416886, XM_015286464, XM_015288794,
XM_015291664, XM_004947264, XM_015286598, XM_004938491, XM_004936550, XM_015277475, XM_015274431, XM_015286607, XM_015294275, XM_015297586, XM_015279534, XM_015291638, XM_015280446, XM_015283510, XM_004937723, XM_015282080, XM_015283514, XM_015286869, XM_015290496, XM_004945308, XM_004942764, XM_015290892, XM_015291907, XM_004935286, XM_015289467,
XM_015278844, XM_015284967, XM_015284971, XM_015300914, XM_015277502, XM_015290700, XM_015274440, XM_015296180, XM_015282118, XM_015293033, XM_015277927, XM_015288992, XM_015274382, XM_015286870, XM_015288323, XM_015275131, XM_004935284, XM_015284574, XM_015275736, XM_015277974, XM_015289356, XM_421732, XM_015275747, XM_015280169, XM_015293038,
XM_015281140, XM_421333, XM_015282122, XM_004938487, XM_015278775, XM_015286485, XM_004941208, XM_015293023, XM_015278253, XM_015278243, XM_015278895, XM_015286643, XM_015280168, XM_015277498, XM_015280443, XM_015298628, XM_015280180, XM_015296185, XM_015285323, XM_015295900, XM_015299096, XM_015285813, XM_015283110, XM_004937324, XM_015290701,
XM_420892, XM_015287771, XM_015302302, XM_015278533, XM_015293036, XM_015293027, XM_004940823, XM_015286473, XM_015292118, XM_015291332, XM_420549, XM_015297052, XM_015274443, XM_015286063, XM_015296867, XM_015284730, XM_004949280, XM_015293018, XM_015295215, XM_015282121, XM_015279761, XM_015278249, XM_417326, XM_422058, XM_015293039,
XM_015276326, XM_015299768, XM_015284965, XM_415120, XM_015286384, XM_015290670, XM_004945099, XM_015275614, XM_015286581, XM_015277246, XM_414141, XM_415449, XM_015279004, XM_015290698, XM_015278245, XM_015289626, XM_015291329, XM_015289456, XM_015293025, XM_015276556, XM_015293258, XM_015278701, XM_015275735, XM_015286584, XM_015297051,
XM_015276637, XM_015291624, XM_015293121, XM_004938492, XM_015282814, XM_004949283, XM_015285322, XM_004937731, XM_015282623, XM_015296176, XM_015297820, XM_015283512, XM_003642123, XM_015285327, XM_004949132, XM_015286808, XM_015280166, XM_015275741, XM_015280178, XM_015285365, XM_015296182, XM_015300937, XM_015281430, XM_015276330, XM_004938514,
XM_015293032, XM_015289942, XM_015297054, XM_004944731, XM_015276045, XM_015276555, XM_001233410, XM_015293026, XM_015290942, XM_015302540, XM_015296172, XM_015291913, XM_015274392, XM_015286558, XM_004945538, XM_015288991, XM_015277501, XM_015286578, XM_015286512, XM_015288976, XM_015291720, XM_414420, XM_015286513, XM_015291675, XM_015289358,
XM_004949286, XM_015290495, XM_015296183, XM_015277301, XM_015287456, XM_015294188, XM_015285367, XM_015280165, XM_015275780, XM_004936967, XM_015280154, XM_004949285, XM_003640755, XM_015294029, XM_015294047, XM_015279308, XM_015278248, XM_015296484, XM_015274407, XM_015302447, XM_015275518, XM_015283520, XM_015292936, XM_015274396, XM_015288799,
XM_015294823, XM_015275746, XM_015278958, XM_015297001, XM_015286652, XM_015284841, XM_015291330, XM_015287271, XM_015296178, XM_015278246, XM_015275740, XM_015285324, XM_015277926, XM_015293020, XM_015296173, XM_015280182, XM_015280157, XM_015296168, XM_015286434, XM_422352, XM_004938484, XM_015283509, XM_015283515, XM_015283508, XM_004938485,
XM_015284959, XM_015280177, XM_015294376, XM_015282845, XM_015275613, XM_015286809, XM_015282271, XM_015291647, XM_015293022, XM_015285326, XM_015283511, XM_015286498, XM_015279752, XM_015293030, XM_015286657, XM_015281142, XM_015293118, XM_004937722, XM_015293037, XM_004949281, XM_015278728, XM_015297549, XM_015286507, XM_003641125, XM_004945923,
XM_015294274, XM_015278247, XM_015290497, XM_015288348, XM_015294808, XM_015293034, XM_015297420, XM_424470, XM_015292021, XM_015274411, XM_015280167, XM_015286510, XM_015283108, XM_015299023, XM_015286433, XM_015278888, XM_015279565, XM_015293019, XM_004949282, XM_003641852, XM_015280179, XM_004943504, XM_004945071, XM_015286441, XM_015278887,
XM_015292337, XM_004945922, XM_015280444, XM_015289608, XM_015280152, XM_015291670, XM_015276553, XM_015277684, XM_015295439, XM_015285396, XM_015279309, XM_015280488, XM_015288349, XM_015278746, XM_015276619, XM_004935074, XM_015285325, XM_015291650, XM_015278889, XM_004941065, XM_004935577, XM_015283921, XM_015296170, XM_418589, XM_015279310,
XM_015282378, XM_015275474, XM_015274385, XM_015280448, XM_015284982, XM_015287902, XM_015274436, XM_015275967, XM_015286633, XM_004937725, XM_015275742, XM_015293014, XM_015284964, XM_015287892, XM_015286547, XM_004945080, XM_416924, XM_015293116, XM_015278687, XM_015291708, XM_015286871, XM_015302242, XM_015293035, XM_015286383, XM_015284966,
XM_004941529, XM_015280445, XM_015279311, XM_015285321, XM_015288805, XM_015291625, XM_015280175, XM_015291331, XM_015275962, XM_015282815, XM_015291327, XM_015275963, XM_015293028, XM_015283627, XM_015278255
